Organism: Gallus gallus
Source: Gene Ontology annotations
Aspect: biological process
Evidence codes: IEA electronic annotation

Genes annotated directly (1):
- GATA6 (GATA binding protein 6): involved in, IEA

Further genes annotated to more specific terms (2):
ACOD1 ACOD1L

GO term: regulation of antimicrobial humoral response
Any process that modulates the frequency, rate, or extent of an antimicrobial humoral response.
Identifier: GO:0002759
Parent terms: is a regulation of response to biotic stimulus; is a regulation of humoral immune response; is a regulation of defense response; is a regulation of response to external stimulus
Regulates: regulates antimicrobial humoral response
Child terms with annotated genes: positive regulation of antimicrobial humoral response (2)
